# mbl2

Organism: Homo sapiens
Source: Harmonizome dataset GeneRIF Biological Term Annotations
Set type: biological term
Association: gene-biological term associations from literature-supported statements describing functions of genes
Measurement: association by literature curation

mannose-binding lectin (protein C) 2, soluble. This gene encodes the soluble mannose-binding lectin or mannose-binding protein found in serum. The protein encoded belongs to the collectin family and is an important element in the innate immune system. The protein recognizes mannose and N-acetylglucosamine on many microorganisms, and is capable of activating the classical complement pathway. Deficiencies of this gene have been associated with susceptibility to autoimmune and infectious diseases. [provided by RefSeq, Jul 2008] (NCBI Entrez Gene Database, 4153)

Genes (20):
MBL1P, PPARA, MBL2, SERPING1, TLR4, PDGFB, MASP1, DEFB1, FCN2, IL4, VEGFA, ACE, APOE, CHIT1, MIF, PPARG, IL1RN, CCR5, MASP2, TGFB1
